Structure: pericardial component
Species: Mus musculus
Database: Alliance of Genome Resources curated wild-type expression
Identifier: EMAPA:16131
Parent terms: part of intraembryonic coelom
Child terms with annotated genes: pericardial cavity (3); pericardium (240)
Aspect: anatomical structure

Genes expressed here (41):
- Sema3d (sema domain, immunoglobulin domain (Ig), short basic domain, secreted, (semaphorin) 3D): (TS23, RNA in situ) PMID:21267068
- Ccbe1 (collagen and calcium binding EGF domains 1): (TS15, RNA in situ) PMID:22252499; (TS12, RNA in situ) PMID:22252499; 2 more
- Atp6v1b1 (ATPase, H+ transporting, lysosomal V1 subunit B1): (TS23, RNA in situ) PMID:21267068
- Popdc2 (popeye domain containing 2): (TS13, knock-in reporter) PMID:18189275; (TS17, knock-in reporter) PMID:18189275
- Cdh1 (cadherin 1): (TS17, immunohistochemistry) PMID:19097191
- Pdpn (podoplanin): (TS19, immunohistochemistry) PMID:17441204; (TS21, immunohistochemistry) PMID:17441204
- Itga7 (integrin alpha 7): (TS23, RNA in situ) PMID:21267068
- Fbln5 (fibulin 5): (TS15, RNA in situ) PMID:10428823
- Hand1 (heart and neural crest derivatives expressed 1): (TS13, RNA in situ) PMID:7649392
- Dkk2 (dickkopf WNT signaling pathway inhibitor 2): (TS20, RNA in situ) PMID:10495270
- Ncam1 (neural cell adhesion molecule 1): (TS23, RNA in situ) PMID:21267068
- Ephb6 (Eph receptor B6): (TS23, RNA in situ) PMID:21267068
- Rhoa (ras homolog family member A): (TS20, immunohistochemistry) PMID:19097191; (TS17, immunohistochemistry) PMID:19097191
- Msln (mesothelin): (TS23, RNA in situ) PMID:21267068
- Syne2 (spectrin repeat containing, nuclear envelope 2): (TS23, RNA in situ) PMID:21267068
- Plagl1 (pleiomorphic adenoma gene-like 1): (TS15, RNA in situ) PMID:11578877
- Bmp2 (bone morphogenetic protein 2): (TS13, RNA in situ) PMID:19393343
- Mustn1 (musculoskeletal, embryonic nuclear protein 1): (TS23, RNA in situ) PMID:21267068
- Alx3 (aristaless-like homeobox 3): (TS17, RNA in situ) PMID:9676189; (TS19, RNA in situ) PMID:9676189
- Wt1 (WT1 transcription factor): (TS15, knock-in reporter) PMID:23139287; (TS17, immunohistochemistry) PMID:19097191; 1 more
- Npnt (nephronectin): (TS23, RNA in situ) PMID:21267068
- Fap (fibroblast activation protein): (TS23, RNA in situ) PMID:21267068
- Itga8 (integrin alpha 8): (TS23, RNA in situ) PMID:21267068
- Frem2 (Fras1 related extracellular matrix protein 2): (TS23, RNA in situ) PMID:21267068
- Hs6st2 (heparan sulfate 6-O-sulfotransferase 2): (TS15, RNA in situ) PMID:15499561
- Tbx18 (T-box18): (TS15, RNA in situ) PMID:22252499; (TS14, RNA in situ) PMID:22252499
- Crim1 (cysteine rich transmembrane BMP regulator 1): (TS17, knock-in reporter) PMID:17106887
- Rnf213 (ring finger protein 213): (TS23, RNA in situ) PMID:21267068
- Ppp1r1a (protein phosphatase 1, regulatory inhibitor subunit 1A): (TS20, immunohistochemistry) PMID:10960791
- Gpm6a (glycoprotein m6a): (TS23, RNA in situ) PMID:21267068
- Pdgfra (platelet derived growth factor receptor, alpha polypeptide): (TS19, RNA in situ) PMID:1322269
- Lrrn4 (leucine rich repeat neuronal 4): (TS23, RNA in situ) PMID:21267068
- Alk (anaplastic lymphoma kinase): (TS22, immunohistochemistry) PMID:16458083
- Podxl (podocalyxin-like): (TS23, RNA in situ) PMID:21267068
- Dkk3 (dickkopf WNT signaling pathway inhibitor 3): (TS20, RNA in situ) PMID:10495270
- Nnat (neuronatin): (TS23, RNA in situ) PMID:21267068
- Gsc (goosecoid homeobox): (TS17, RNA in situ) PMID:10330498
- Isl1 (ISL1 transcription factor, LIM/homeodomain): (TS13, RNA in situ) PMID:22252499
- Neo1 (neogenin): (TS23, RNA in situ) PMID:21267068
- Mmp23 (matrix metallopeptidase 23): (TS23, RNA in situ) PMID:21267068
- Megf6 (multiple EGF-like-domains 6): (TS23, RNA in situ) PMID:21267068

Further genes annotated to more specific terms (229):
Eng, Kpna1, Efnb2, Shh, Trpv1, Smad5, Wnt11, Hand2, Igfbp5, Coro1b, Krt18, Grb7, Sox9, Arl13b, Hes1, Wnt5b, Smad9, Epor, Hba-a2, Fbn1, Hba-a1, Mki67, Pax6, Rdh10, Reln,
Nodal, Mef2c, Snrk, Tgfb3, Upk3b, Adgre1, Lyve1, Gucy1a1, Atp1b1, Notch1, Col6a3, Itgb5, Timp2, Lyz2, Aldh1a1, Lum, Adamtsl5, Arg1, Npr3, Msx2, Sned1, Gja1, Slit2, Crabp2, Dcn,
Nr2f2, Colec12, Id1, Prkag3, Sulf1, Wnt2, Mmp17, Plscr2, Zfp106, Or52e19b, Pkdcc, Wnt10a, Cyp26b1, Tnxb, Mir125b-2, Slc38a5, Col15a1, Fn1, Krt19, Dpp4, Col6a1, Pdgfrb, Mir503hg, Rapgef5, Pbx3,
Dchs1, Prkcd, Tgm2, Slc16a2, Icam2, Col1a1, Sfrp2, Tll1, Hspg2, Fgf8, Igf2, Sfi1, Sparcl1, Peg3, Ctnnb1, Fgf17, Aldh1a2, S100a11, Bmp4, Postn, Adamts2, Edn1, Cxcl12, Nr2f1, Lmna,
Dlx3, Fbln2, Fmod, Flt4, Hexim1, Mir125b-1, Lrp2, Myc, Fzd2, Mfap4, Scrib, Col1a2, Sgpl1, Cdon, Pitx2, Osr1, Cenpu, Mir199a-1, Slc38a3, Flna, Prnp, Sebox, Tmsb4x, Sct, Nbl1,
Prox1, Bicc1, Mest, Thbs1, Apln, Meis2, Pdlim7, Myh10, Atoh8, Myh9, Ctf1, Vegfb, Grn, Alcam, Phlda2, Cracd, Pygm, Zfpm2, Msx1, Plvap, Tubg2, Col3a1, Cd2ap, Lhx9, Nkx2-5,
Tubg1, Mycn, Chd4, Slco5a1, Tgfb2, Prkag2, Fmo2, Thbs2, Ackr4, Slc5a6, Rnf20, Rbp1, Pitpnb, Lox, Gata6, Pmp22, Mir199a-2, Slc7a3, Serping1, Tcf21, Casp3, Ceacam1, Angptl2, Clcn7, Fgf10,
S100a10, Kdr, Smad1, Pbx1, Rgs5, Col6a2, Arid3b, Meis1, Dhrs7, Stac, Eln, Muc16, Capn6, Dmd, Tgfb1, 6720475J19Rik, Itga4, Elf4, Vasn, Ostf1, Srsf3, Npas3, Erg, Glis1, Prss50,
S100a6, Fras1, Emilin1, Prrx2, Crabp1, Tbx5, Tgfbi, Tnc, Dhh, Cdkn1c, Erp44, Hlx, Kit, Jag1, Adm, Cdkn1b, H19, Pth1r, Upk1b, Stab1, Col14a1, Col2a1, Mab21l2, Col13a1, Itgb2,
Prrx1, Bgn, Stac2, Nfatc1
